# increased cellular pyridoxal level

Organism: Schizosaccharomyces pombe
Source: PomBase single-locus phenotype annotations

A cell phenotype observed in the vegetative growth phase of the life cycle in which the amount of pyridoxal measured in a cell is higher than normal.

Genes whose perturbation gives this phenotype (1):
- plr1 (pyridoxal reductase Plr1): plr1delta (deletion, Chromatography) PMID:15047724

Identifier: FYPO:0004152
Synonyms: increased cellular pyridoxal level during vegetative growth
Parent terms: is a increased level of substance in cell during vegetative growth
